Organism: Bos taurus
Source: Gene Ontology annotations
Aspect: molecular function
Evidence codes: IBA biological aspect of ancestor

Genes annotated directly (2):
- UFC1 (ubiquitin-fold modifier conjugating enzyme 1): enables, IBA
- UFL1: enables, IBA

GO term: UFM1 transferase activity
Catalysis of the transfer of UFM1 from one protein to another via the reaction X-UFM1 + Y = Y-UFM1 + X, where both X-UFM1 and Y-UFM1 are covalent linkages.
Identifier: GO:0071568
Parent terms: is a ubiquitin-like protein transferase activity
Child terms with annotated genes: UFM1 conjugating enzyme activity (1); UFM1 ligase activity (1)
